Organism: Homo sapiens
Source: Enrichr library ARCHS4 TFs Coexp
Set type: genes whose expression correlates most with the named gene across public RNA-seq samples
Resource: http://amp.pharm.mssm.edu/archs4

Genes (299):
RNPEPL1, THOP1, OGFR, SH3BP5L, SF3A2, MBOAT7, ZNF598, RNF40, DHX38, MRPS2, RALY, INTS1, MLEC, FURIN, GCN1, HDAC10, CPSF1, RP11-84A14.6, NEURL4, VASP, PIM1, PIEZO1, SF3A1, AC093724.2, INCENP,
IMPDH1, INPPL1, SNRNP70, SRF, SETD1A, NELFB, ATAD3A, TOMM40, TRAF7, SMARCD2, SIPA1, RPS2, PPP1R18, ZNF768, EIF3G, MCM2, PCBP1, ANAPC2, RPL23AP42, SRM, BET1L, CNOT3, ATP13A1, PYCR2, KLF13,
NOP53, MED25, ARHGAP27, UPF1, PBX2, UBTF, CDRT15, CDC34, POLD1, PSMD3, BOP1, OPLAH, GRINA, RAB35, KHSRP, IRF2BP1, EHBP1L1, MAPKAPK2, ZNF865, ARL6IP4, ZNF316, PTGES2, DENND4B, RNF126, SYMPK,
ILF3, OR2C3, PFKL, SZRD1, UBE2M, TTC7A, DPP7, ARFGAP1, RHOT2, CARM1, TEX261, HSF1, UNC13D, CLASRP, NOP9, DAZAP1, NCLN, CHTF8, ZBTB7B, POLG, CTDP1, NUP210, GFER, CDK3, GANAB,
EML3, STUB1, EIF3B, LRCH4, NUCB1, TYK2, TMEM250, AP1B1, KLF16, SNRPA, SENP3, EIF4H, SSRP1, MOGS, ISY1-RAB43, YBX1, CTDNEP1, XPO6, PES1, NACC1, FBRS, SBNO2, PNP, PDPR, DDX54,
PRRC2A, ARHGEF2, CENPB, CIZ1, CYBA, TFDP1, CLUH, SUPT6H, STK11, SRSF9, RECQL4, EFHD2, RP11-123K3.4, DUS1L, GRK6, XAB2, ZYX, HNRNPL, FZR1, PTBP1, CERS2, REXO1, HGS, GRK2, RAB1B,
ZNF646, EEF1D, CRTC2, SH3BP1, MED15, PNPLA6, IRAK1, GATAD2A, TRIM25, CCDC71, LMNB2, RCC2, DNM2, PCBP2, POM121, CLCN7, CTDSP1, PKN1, ATXN7L3, BSG, PHF19, TP53I13, GUCD1, POLRMT, ALYREF,
SLC4A2, EEF2, WDTC1, CHERP, CAPN15, SLC1A5, MAP2K2, EDC4, USP19, RAVER1, HCFC1, AC027682.1, DNAJC5, GTPBP6, RPL29, PPAN, MTA2, REPIN1, TMEM102, HIRA, MINK1, AXIN1, RPS6KA1, SDF4, SPINDOC,
SMPD4, LDB1, CPSF7, IPO4, RPL28, MAF1, BLTP2, ZNF787, STRN4, FBXW5, RP11-403P17.5, MTA1, HNRNPUL2-BSCL2, WDR1, TMEM259, GAK, SEPTIN9, SART1, MYBBP1A, ERF, ACIN1, USF2, FLII, WDR81, ATXN2L,
FUS, INO80E, RPL8, CSK, AKT1S1, SMG5, GNAI2, CDC37, NOC2L, TRIM28, MYBL2, DHX37, STK40, SRRT, ADRM1, PRMT2IP, ESRRA, PRKCSH, TAOK2, MYO9B, STXBP2, APH1A, BAX, RAB5C, CSNK1G2,
PPP1R12C, PRKCD, MAP3K11, PCNX3, RPS6KA4, FBXL19, DCAF15, TACC3, SCAF1, EIF5A, HNRNPUL1, EMD, U2AF2, FHOD1, BAG6, TSPAN17, TRMT2A, TELO2, ARHGAP4, TCF3, RABL6, ZBTB45P1, RPS2P5, MAZ, PRPF19,
PPP1R9B, SF1, KDM5C, SCRIB, TKT, POLDIP2, VARS1, PABPC4, MGAT1, RBM38, NOP14, TGFB1, TTLL12, ARHGDIA, DHX34, TRABD, EIF4G1, DIAPH1, CCAR2, GNB2, NDOR1, AKT1, AP2A1, HDGF

Set: E2F4 human tf ARCHS4 coexpression
